# Schaaf-Yang syndrome

Organism: Xenopus laevis
Source: Alliance of Genome Resources disease annotations
Evidence codes: IEA electronic annotation

A syndrome characterized by delayed psychomotor development, impaired intellectual development, hypotonia, and behavioral abnormalities that has material basis in heterozygous mutation in the maternally imprinted gene MAGEL2 on chromosome 15q11.2.

Associated genes (2):
- cyfip1.S (cytoplasmic FMR1 interacting protein 1 S homeolog): marker via orthology, IEA based on CYFIP1 (Hsa)
- cyfip1.L (cytoplasmic FMR1 interacting protein 1 L homeolog): marker via orthology, IEA based on CYFIP1 (Hsa)

Identifier: DOID:0111715
Synonyms: Chitayat-Hall syndrome; distal arthrogryposis with hypopituitarism, mental retardation, and facial anomalies; MAGEL2-related condition; MAGEL2-related Prader-Willi-like syndrome; MAGEL2-related PWLS; Prader-Willi-like syndrome
Parent terms: is a distal arthrogryposis; is a intellectual disability; is a Prader-Willi syndrome; is a Craniofacial Abnormalities; is a hypopituitarism
